purine nucleotide salvage
Homo sapiens, Harmonizome dataset GO Biological Process Annotations

Any process which produces a purine nucleotide from derivatives of it, without de novo synthesis. (Gene Ontology, GO_0032261)

Link: http://amigo.geneontology.org/amigo/term/GO:0032261
Set type: biological process
Association: gene-biological process associations from curated gene annotations
Measurement: association by literature curation

Genes (8):
AMPD2, AMPD3, PRTFDC1, HPRT1, AMPD1, ADK, ADA, APRT
